Relations of Saccharomyces cerevisiae TRM2 in curated interaction databases, through Pathway Commons

TRM2 interacts with CCR4 (BioGRID) [PMID 29158339]; MNS1 (IntAct) [PMID 16554755]; SSA2 (IntAct) [PMID 19536198].